# integrin alpha6-beta4 complex

Organism: Macaca mulatta
Source: Gene Ontology annotations
Aspect: cellular component
Evidence codes: IBA biological aspect of ancestor

An integrin complex that comprises one alpha6 subunit and one beta4 subunit.

Genes annotated directly (1):
- ITGA6 (integrin subunit alpha 6): part of, IBA

Identifier: GO:0034676
Synonyms: alpha6-beta4 integrin complex
Parent terms: is a integrin complex
